# superoxide dismutase activity

Organism: Escherichia coli K-12
Source: Gene Ontology annotations
Aspect: molecular function
Evidence codes: EXP inferred from experiment; IBA biological aspect of ancestor; IDA direct assay; IEA electronic annotation; IMP mutant phenotype

Catalysis of the reaction: 2 superoxide + 2 H+ = O2 + H2O2.

Genes annotated directly (3):
- sodA (superoxide dismutase (Mn)): enables, IDA PMID:330499; IDA PMID:4921969; IDA PMID:4943714; IEA; 1 more
- sodB (superoxide dismutase (Fe)): contributes to, IMP PMID:3022287; IBA | enables, IDA PMID:1447175; IDA PMID:4352182; EXP PMID:9125513; IDA PMID:9125514; 1 more
- sodC (superoxide dismutase (Cu-Zn)): enables, IDA PMID:7929223; IDA PMID:8626323; IDA PMID:8791100; IEA; 1 more

Identifier: GO:0004784
Synonyms: superoxide:superoxide oxidoreductase activity
Parent terms: is a antioxidant activity; is a oxidoreductase activity, acting on superoxide radicals as acceptor
